NONMMUG043967
Mus musculus, miEAA, NPInter precursor

microRNAs (7):
mmu-mir-132, mmu-mir-200b, mmu-mir-212, mmu-mir-214, mmu-mir-222, mmu-mir-421, mmu-mir-494
